Organism: Mus musculus
Source: MSigDB 2026.2.Mm, Mammalian Phenotype Ontology

Members (14):
Abcc9, Col3a1, Efemp2, Fbn1, Gulo, Idua, Lmna, Lox, Mgp, Pdgfb, Plod1, Ramp2, S1pr1, Thsd4

Set: MP_ABNORMAL_AORTA_SMOOTH_MUSCLE_MORPHOLOGY
any structural anomaly of the nonstriated, involuntary muscle tissue located in the wall of the aorta
Exact source: MP:0009865
